GO term: mannosyl-oligosaccharide 1,3-1,6-alpha-mannosidase activity
Species: Xenopus tropicalis
Database: Gene Ontology annotations
Description: Catalysis of the hydrolysis of the terminal (1->3)- and (1->6)-linked alpha-D-mannose residues in the mannosyl-oligosaccharide Man(5)(GlcNAc)(3).
Identifier: GO:0004572
Synonyms: mannosyl-oligosaccharide (1->3)-(1->6)-alpha-mannosidase activity; mannosyl-oligosaccharide (1->3,6)-alpha-mannosidase activity; mannosyl-oligosaccharide (1->3/6)-alpha-mannosidase activity
Parent terms: is a mannosyl-oligosaccharide mannosidase activity
Aspect: molecular function
Evidence codes: IEA electronic annotation

Genes annotated directly (2):
- man2a1 (mannosidase, alpha, class 2A, member 1): enables, IEA
- man2a2 (mannosidase, alpha, class 2A, member 2): enables, IEA
